CASP2
Homo sapiens, Harmonizome dataset Pathway Commons Protein-Protein Interactions

caspase 2, apoptosis-related cysteine peptidase. This gene encodes a member of the cysteine-aspartic acid protease (caspase) family. Caspases mediate cellular apoptosis through the proteolytic cleavage of specific protein substrates. The encoded protein may function in stress-induced cell death pathways, cell cycle maintenance, and the suppression of tumorigenesis. Increased expression of this gene may play a role in neurodegenerative disorders including Alzheimer's disease, Huntington's disease and temporal lobe epilepsy. Alternatively spliced transcript variants encoding multiple isoforms have been observed for this gene. [provided by RefSeq, Jan 2011] (NCBI Entrez Gene Database, 835)

Link: http://www.ncbi.nlm.nih.gov/gene/835
Set type: interacting protein
Association: protein-protein associations from low-throughput or high-throughput protein-protein interaction data
Measurement: association by data aggregation

Genes (54):
- UBE2I (ubiquitin conjugating enzyme E2 I)
- NGFR (nerve growth factor receptor)
- PRKDC (protein kinase, DNA-activated, catalytic subunit)
- ONECUT1 (one cut homeobox 1)
- SUMO1 (small ubiquitin like modifier 1)
- TNF (tumor necrosis factor)
- NRF1 (nuclear respiratory factor 1)
- UBC (ubiquitin C)
- TRAF2 (TNF receptor associated factor 2)
- CRADD (CARD and death domain containing adaptor protein)
- CFLAR (CASP8 and FADD like apoptosis regulator)
- BIRC2 (baculoviral IAP repeat containing 2)
- HNF4A (hepatocyte nuclear factor 4 alpha)
- CASP1 (caspase 1)
- RPL30 (ribosomal protein L30)
- CASP6 (caspase 6)
- EEF1A1 (eukaryotic translation elongation factor 1 alpha 1)
- BID (BH3 interacting domain death agonist)
- CASP7 (caspase 7)
- ELAVL1 (ELAV like RNA binding protein 1)
- CRYAB (crystallin alpha B)
- CCND3 (cyclin D3)
- MDM2 (MDM2 proto-oncogene)
- HTT (huntingtin)
- LMNB2 (lamin B2)
- KPNA2 (karyopherin subunit alpha 2)
- RB1 (RB transcriptional corepressor 1)
- MADD (MAP kinase activating death domain)
- RIPK1 (receptor interacting serine/threonine kinase 1)
- CASP14 (caspase 14)
- GRB2 (growth factor receptor bound protein 2)
- NOD1 (nucleotide binding oligomerization domain containing 1)
- DCTN1 (dynactin subunit 1)
- CSNK2A1 (casein kinase 2 alpha 1)
- LMNA (lamin A/C)
- NLRP1 (NLR family pyrin domain containing 1)
- BIRC3 (baculoviral IAP repeat containing 3)
- CASP3 (caspase 3)
- NOL3 (nucleolar protein 3)
- MAP2K7 (mitogen-activated protein kinase kinase 7)
- CASP10 (caspase 10)
- NGF (nerve growth factor)
- CASP8 (caspase 8)
- MZB1 (marginal zone B and B1 cell specific protein)
- MAP3K14 (mitogen-activated protein kinase kinase kinase 14)
- RAI1 (retinoic acid induced 1)
- DSP (desmoplakin)
- TRADD (TNFRSF1A associated via death domain)
- BEX3 (brain expressed X-linked 3)
- TNFRSF1A (TNF receptor superfamily member 1A)
- ADCYAP1 (adenylate cyclase activating polypeptide 1)
- GOLGA3 (golgin A3)
- RXRA (retinoid X receptor alpha)
- LMNB1 (lamin B1)
